GO term: intercellular canaliculus
Species: Macaca mulatta
Database: Gene Ontology annotations
Description: An extremely narrow tubular channel located between adjacent cells. An instance of this is the secretory canaliculi occurring between adjacent parietal cells in the gastric mucosa of vertebrates.
Identifier: GO:0046581
Parent terms: is a cell-cell junction
Aspect: cellular component
Evidence codes: IBA biological aspect of ancestor; IEA electronic annotation

Genes annotated directly (1):
- STARD10 (StAR related lipid transfer domain containing 10): located in, IEA | is active in, IBA

Genes annotated directly: located in, IEA (4):
- ABCC2 (ATP binding cassette subfamily C member 2)
- DPP4 (dipeptidyl peptidase 4)
- ABCB4 (ATP binding cassette subfamily B member 4)
- ABCB11 (ATP binding cassette subfamily B member 11)
